Disease: Pitt-Hopkins-like syndrome 2
Species: Danio rerio
Database: Alliance of Genome Resources disease annotations
Description: A syndromic intellectual disability characterized by developmental delay and intellectual disability with many patients also displaying infantile hypotonia and autistic features that has material basis in compound heterozygous or homozygous mutation in the NRXN1 gene on chromosome 2p16.3.
Identifier: DOID:0111332
Synonyms: NRXN1-RELATED SEVERE NEURODEVELOPMENTAL DISORDER-MOTOR STEREOTYPIES-CHRONIC CONSTIPATION-SLEEP-WAKE CYCLE DISTURBANCE; PTHSL2
Parent terms: is a autosomal recessive disease; is a syndromic intellectual disability; is a Pitt-Hopkins syndrome
Evidence codes: IEA electronic annotation

Associated genes (2):
- nrxn1a (neurexin 1a): implicated via orthology, IEA based on NRXN1 (Hsa)
- nrxn1b (neurexin 1b): implicated via orthology, IEA based on NRXN1 (Hsa)
